# Congenital exfoliative erythroderma

Organism: Homo sapiens
Source: DisGeNET, all sources
Class: Disease or Syndrome

Score 0.1 to 0.3 (6):
ERCC2 ERCC3 GTF2E2 RNF113A MPLKIP GTF2H5

UMLS: C4024892
